microRNA set: GO0070063 rna polymerase binding
Species: Mus musculus
Database: miEAA, miRWalk GO mature

microRNAs (7):
- mmu-miR-149-5p
- mmu-miR-24-3p
- mmu-miR-324-3p
- mmu-miR-425-5p
- mmu-miR-541-5p
- mmu-miR-7b-5p
- mmu-miR-9-5p
